Structure: adult midgut region R2
Species: Drosophila melanogaster
Database: Alliance of Genome Resources curated wild-type expression
Description: Region of the adult midgut located in the abdomen that is dorsally located and that falls back ventrally at the posterior part. It can be divided into 3 subregions, based on histology and gene expression. It is composed of enterocytes with a typical columnar morphology.
Identifier: FBbt:00110893
Parent terms: is a adult midgut region; part of adult anterior midgut

Genes expressed here (2):
- pHCl-2 (pH-sensitive chloride channel 2): (adult stage, in situ reporter) PMID:27172217
- SecCl (Secretory chloride channel): (adult stage, in situ reporter) PMID:27172217
